# primordial germ cell

Organism: Drosophila melanogaster
Source: FlyBase phenotype annotations (phenotypic class, or the anatomical structure affected)

Cell that begins as a pole cell, becomes incorporated into the gonad and can develop into a germline stem cell (Campos-Ortega and Hartenstein, 1997; Dansereau and Lasko, 2008; Slaidina et al., 2020).

Genes whose perturbation gives this phenotype (101):
- Dcr-1 (Dicer-1): Dcr-1<Q1147X> (germline clone, maternal effect) PMID:16949822
- Lasp (lasp): Lasp<y45> (embryonic stage 11) PMID:19036801; Lasp<y41> (ectopic) PMID:19036801
- BicC (Bicaudal C): BicC<5> PMID:2384213
- lncRNA:iab4 (long non-coding RNA:iab4): lncRNA:iab4<166> PMID:7600996; lncRNA:iab4<302> PMID:1358590; lncRNA:iab4<302> PMID:7600996
- mat(2)syn-G (maternal effect syncytial blastoderm arrest G): mat(2)syn-G<1> (maternal effect) PMID:2492966
- MED31 (Mediator complex subunit 31): MED31<1> (non-rescuable maternal effect) PMID:18083158
- vls (valois): vls<3> (maternal effect) PMID:2492966; vls<1> (maternal effect) PMID:2492966; vls<2> (maternal effect) PMID:2492966; 4 more
- 5-HT2A (5-hydroxytryptamine (serotonin) receptor 2A): 5-HT2A<a.Y32.hs> PMID:10495273
- blot (bloated tubules): blot<01658> (germline clone) PMID:10433833; blot<M55> (germline clone) PMID:10433833
- Fpps (Farnesyl pyrophosphate synthase): Fpps<k06103> (germline clone, rescuable maternal effect) PMID:14960281; Fpps<k06103> PMID:14960281
- mira (miranda): mira<αTub67C.mGFP6> (ectopic) PMID:16905128; mira<Δ103.αTub67C.mGFP6> (ectopic) PMID:16905128
- vas (vasa): vas<1> PMID:3081391; vas<unspecified>; vas<1> (maternal effect) PMID:27572922; 8 more
- Vps28 (Vacuolar protein sorting 28): Vps28<k16503> (germline clone) PMID:15728719
- piwi (P-element induced wimpy testis): piwi<5'Tag:MYC> (maternal effect, increased number) PMID:16949822; piwi<1> (germline clone, maternal effect) PMID:16949822
- nanos (nanos): nanos<BN> (embryonic stage 16, maternal effect) PMID:17449640; nanos<BN> (embryonic stage 14, maternal effect) PMID:17449640; nanos<BN> (embryonic stage 13, maternal effect) PMID:17449640; 5 more
- scra (scraps): scra<3> (maternal effect) PMID:15930114
- mat(3)3 (maternal lethal 3): mat(3)3<1> (heat sensitive) PMID:805069
- wupA (wings up A): wupA<23437> PMID:19567471
- hop (hopscotch): hop<Tum> (ectopic) PMID:14602078; hop<2> (maternal effect) PMID:14602078; hop<Tum> (increased number) PMID:14602078
- gus (gustavus): gus<f07073> (maternal effect) PMID:20123973
- csul (capsuleen): csul<P> (maternal effect) PMID:17164419; csul<e00797> PMID:16753561; csul<P> PMID:12711540
- p53 (p53): p53<A1> (increased number) PMID:35820415; p53<AΔ5> (increased number) PMID:35820415; p53<K1> (increased number) PMID:35820415; 5 more
- Syp (Syncrip): Syp<e00286> (germline clone) PMID:23213441
- Neurl4 (Neuralized E3 ubiquitin protein ligase 4): Neurl4<Δ2> (embryonic stage 4) PMID:26116656; Neurl4<EY12221> (embryonic stage 4) PMID:26116656; Neurl4<EY12221> (embryonic stage 5) PMID:26116656; 4 more
- mat(3)1 (maternal lethal 1): mat(3)1<1> (non-rescuable maternal effect) PMID:805069; mat(3)1<1>
- hh (hedgehog): hh<AC> (embryonic stage) PMID:33657369; hh<21> (embryonic stage) PMID:33657369; hh<Mrt> (embryonic stage) PMID:33657369; 2 more
- mat(2)syn-E (maternal effect syncytial blastoderm arrest E): mat(2)syn-E<1> (maternal effect) PMID:2492966
- fs(1)MY18 (female sterile (1) MY18): fs(1)MY18<1>
- Fmr1 (Fragile X messenger ribonucleoprotein 1): Fmr1<3> PMID:16888325; Fmr1<3> (germline clone, maternal effect) PMID:16949822
- fs(2)mel3 (female sterile (2) maternal effect lethal 3): fs(2)mel3<3> (maternal effect); fs(2)mel3<2> (maternal effect)
- stau (staufen): stau<1> (non-rescuable maternal effect) PMID:28306055; stau<unspecified> (maternal effect) PMID:2492966; stau<1> PMID:3081391; 3 more
- SmD3 (Small ribonucleoprotein particle protein SmD3): SmD3<P01793> (maternal effect) PMID:20570937
- Mdr49 (Multi drug resistance 49): Mdr49<KG08611> PMID:19213920; Mdr49<δ3.16> PMID:19213920
- Gprk2 (G protein-coupled receptor kinase 2): Gprk2<06936> PMID:24026125
- hb (hunchback): hb<Δ> PMID:8614464
- cnn (centrosomin): cnn<HK21> (maternal effect) PMID:2492966; cnn<HK21> PMID:21376599
- spg (sponge): spg<unspecified> (maternal effect) PMID:805069
- DNaseII (Deoxyribonuclease II): DNaseII<lo> (embryonic stage, maternal effect) PMID:33863891
- faf (fat facets): faf<B3> PMID:14588248
- BicD (Bicaudal D): BicD<2> PMID:2151612
- oosy: oosy<GM73> (germline clone, maternal effect) PMID:14704174; oosy<GM47> (germline clone, maternal effect) PMID:14704174
- Nin (Ninein): Nin<Null> PMID:27422905
- wun2 (wunen-2): wun2<N14> (embryonic stage, maternal effect) PMID:33863891
- cort (cortex): cort<QW55> (maternal effect) PMID:2492966; cort<RH65> (maternal effect) PMID:2492966
- pgc (polar granule component): pgc<a.hs> PMID:8953037
- par-1 (par-1): par-1<k06323> PMID:10830165; par-1<unspecified> PMID:10878812
- spir (spire): spir<6> (maternal effect) PMID:2514120; spir<1> (maternal effect) PMID:2514120; spir<5> (maternal effect) PMID:2514120
- osk (oskar): osk<bcd.UTR> (maternal effect, increased number); osk<bcd.UTR> (ectopic) PMID:15800004; osk<short.bcd> (ectopic) PMID:11526087; 17 more
- Dlg5 (Discs large 5): Dlg5<5D48> PMID:25795662
- mat(2)syn-H (maternal effect syncytial blastoderm arrest H): mat(2)syn-H<1> (maternal effect) PMID:2492966
- twe (twine): twe<1> (maternal effect) PMID:2492966
- wg (wingless): wg<l-8> (embryonic stage) PMID:33657369
- AGO2 (Argonaute 2): AGO2<51B> PMID:16024657; AGO2<414> PMID:16024657
- Stat92E (Signal-transducer and activator of transcription protein at 92E): Stat92E<06346> (maternal effect) PMID:14602078
- mat(2)syn-B (maternal effect syncytial blastoderm arrest B): mat(2)syn-B<1> (maternal effect) PMID:2492966
- mat(2)syn-I (maternal effect syncytial blastoderm arrest I): mat(2)syn-I<1> (maternal effect) PMID:2492966
- l(3)mbt (lethal (3) malignant brain tumor): l(3)mbt<GM161> (germline clone, maternal effect) PMID:14704174; l(3)mbt<GM76> (germline clone, maternal effect) PMID:14704174; l(3)mbt<GM79> (germline clone, maternal effect) PMID:14704174
- Mer (Merlin): Mer<ts1> (heat sensitive) PMID:11171392
- beb: beb<GM50> (germline clone, maternal effect) PMID:14704174; beb<GM29> (germline clone, maternal effect) PMID:14704174
- neb (nebbish): neb<k03903> (maternal effect) PMID:9230081
- Hmgcr (HMG Coenzyme A reductase): Hmgcr<clb1> PMID:14960281; Hmgcr<01152> PMID:14960281; Hmgcr<unspecified> (dorsal closure stage) PMID:16256738
- grau (grauzone): grau<RG1> PMID:2492966; grau<QQ36> PMID:2492966; grau<QE70> PMID:2492966; 2 more
- abs (abstrakt): abs<14B> (heat sensitive) PMID:10607561
- pre (presto): pre<2> (maternal effect) PMID:2492966; pre<1> (maternal effect) PMID:2492966
- tor (torso): tor<rv66> (ectopic, maternal effect) PMID:14602078
- mat(2)syn-D (maternal effect syncytial blastoderm arrest D): mat(2)syn-D<1> (maternal effect) PMID:2492966
- Ras85D (Ras oncogene at 85D): Ras85D<ΔC40B> (ectopic, maternal effect) PMID:14602078
- tud (tudor): tud<unspecified> (maternal effect) PMID:2492966; tud<unspecified> (maternal effect); tud<tux46> (maternal effect) PMID:15495201; 1 more
- 14-3-3epsilon (14-3-3epsilon): 14-3-3ε<j2B10> PMID:22666326; 14-3-3ε<ex4> PMID:22666326
- bcd (bicoid): bcd<6> PMID:2384213
- gcl (germ cell-less): gcl<unspecified> PMID:10727854; gcl<a.hs> PMID:1380406; gcl<bcd.3UTR.Hsp83> (ectopic) PMID:7958883; 1 more
- MCPH1 (Microcephalin): MCPH1<d2> PMID:17895363; MCPH1<d1> PMID:17895363
- lic (licorne): lic<H6> PMID:10364162; lic<G24> PMID:10364162
- Vrp1 (Verprolin 1): Vrp1<S1946> (embryonic stage) PMID:33657369
- mamo (maternal gene required for meiosis): mamo<SVA53> PMID:17600690
- Pten (Phosphatase and tensin homolog): Pten<dj189> (germline clone, maternal effect) PMID:15743877
- Raf (Raf oncogene): Raf<11> (ectopic, maternal effect) PMID:14602078
- Cul5 (Cullin 5): Cul5<EY21463> (maternal effect) PMID:20123973; Cul5<GM130> (germline clone, maternal effect) PMID:14704174; Cul5<GM45> (germline clone, maternal effect) PMID:14704174; 1 more
- psq (pipsqueak): psq<P4> (maternal effect) PMID:8306882; psq<fs1> PMID:8674425; psq<P1> (maternal effect) PMID:8306882; 2 more
- Gdi (GDP dissociation inhibitor): Gdi<L319> (germline clone) PMID:11668674
- Tre1 (Trapped in endoderm 1): Tre1<KO> (embryonic stage, maternal effect) PMID:33657369
- didum (dilute class unconventional myosin): didum<unspecified> (germline clone, maternal effect) PMID:15166158; didum<89> (germline clone, maternal effect); didum<88> (germline clone, maternal effect); 3 more
- out (outsiders): out<unspecified> PMID:18057102; out<KG07784> PMID:18057102; out<2> PMID:18057102; 3 more
- capu (cappuccino): capu<HK3> PMID:1783295; capu<HK3> (maternal effect) PMID:2514120; capu<1> (maternal effect) PMID:2514120; 3 more
- Rap1 (Rap1 GTPase): Rap1<CD3> (germline clone, maternal effect) PMID:9927420
- abd-A (abdominal A): abd-A<iab4-166> PMID:7600996; abd-A<iab4-302> PMID:1358590; abd-A<iab4-302> PMID:7600996
- Sxl (Sex lethal): Sxl<FLΔ.Hsp83> PMID:10555143
- Moe (Moesin): Moe<PL106> (non-rescuable maternal effect) PMID:12360288; Moe<PL54> (non-rescuable maternal effect) PMID:12360288
- WASp (WASp): WASp<3> (embryonic stage) PMID:33657369; WASp<1> (embryonic stage) PMID:33657369
- Pu (Punch): Pu<rWE67> PMID:10495273
- smg (smaug): smg<47> (increased number, maternal effect) PMID:38608012
- par (paralog): par<X1122> (maternal effect, heat sensitive) PMID:6809528
- Tm1 (Tropomyosin 1): Tm1<02299> PMID:8635457
- CSN5 (COP9 signalosome subunit 5): CSN5<L4032> (germline clone) PMID:12397113
- dia (diaphanous): dia<5> (germline clone) PMID:10751177
- RhoGEF2 (Rho guanine nucleotide exchange factor 2): RhoGEF2<04291> (germline clone) PMID:15699213
- SRPK (SR Protein Kinase): SRPK<PL63> (maternal effect) PMID:2492966
- qm (quemao): qm<L14.4> PMID:14960281
- CycB (Cyclin B): CycB<nanos.nanos3'UTR> PMID:10559987; CycB<nanos.nanos3'UTR> (increased number) PMID:10559987
- tsl (torso-like): tsl<Δ> (embryonic stage, maternal effect) PMID:28495958
- btz (barentsz): btz<1> (cold sensitive) PMID:11481346; btz<2> PMID:11481346

Identifier: FBbt:00000092
Synonyms: PGC
Parent terms: is a germline cell
